Organism: Homo sapiens
Source: Harmonizome dataset GO Biological Process Annotations 2023
Set type: biological process
Association: gene-biological process associations from curated gene annotations
Measurement: association by literature curation

Genes (4):
CER1 DAND5 FBN1 NBL1

Gene list: sequestering of BMP in extracellular matrix
Confining a bone morphogenetic protein (BMP) to the extracellular matrix (ECM), such that it is separated from other components of the signaling pathway, including its cell surface receptor. Bone morphogenetic proteins (BMPs) are secreted as homodimers, non-covalently associated with N-terminal pro-peptides, and are targeted to the extracellular matrix through interaction with matrix proteins. (Gene Ontology, GO_0035582)
Link: http://amigo.geneontology.org/amigo/term/GO_0035582
